microRNA set: GO0042118 endothelial cell activation
Species: Rattus norvegicus
Database: miEAA, miRWalk GO mature

microRNAs (1):
rno-miR-18a-5p
